microRNA set: STAMBP
Species: Homo sapiens
Database: miEAA, miRTarBase mature

microRNAs (32):
hsa-miR-1-3p, hsa-miR-101-3p, hsa-miR-139-5p, hsa-miR-144-3p, hsa-miR-152-5p, hsa-miR-182-3p, hsa-miR-190a-5p, hsa-miR-190b-5p, hsa-miR-206, hsa-miR-2116-5p, hsa-miR-218-2-3p, hsa-miR-22-5p, hsa-miR-221-3p, hsa-miR-4273, hsa-miR-432-5p, hsa-miR-4489, hsa-miR-4677-5p, hsa-miR-4790-3p, hsa-miR-505-3p, hsa-miR-526b-5p, hsa-miR-548v, hsa-miR-5680, hsa-miR-584-5p, hsa-miR-597-3p, hsa-miR-6085,
hsa-miR-613, hsa-miR-6505-5p, hsa-miR-6739-3p, hsa-miR-6757-3p, hsa-miR-6813-5p, hsa-miR-7156-5p, hsa-miR-758-5p
